Organism: Homo sapiens
Source: Gene Ontology annotations
Aspect: molecular function
Evidence codes: IDA direct assay; ISS sequence or structural similarity

Genes annotated directly (1):
- ENDOV (endonuclease V): enables, ISS

Shown not to apply (1):
- ENDOV : enables, IDA PMID:23139746; IDA PMID:23912683

Further genes annotated to more specific terms (14):
FEN1 APEX1 GEN1 DNA2 DNASE1L2 DNASE1L1 DNASE1 DNASE1L3 FAN1 DICER1 O00370 MGME1 EXO1 SLX1A

GO term: DNA endonuclease activity, producing 5'-phosphomonoesters
Catalysis of the hydrolysis of ester linkages within deoxyribonucleic acids by creating internal breaks to yield 5'-phosphomonoesters.
Identifier: GO:0016888
Synonyms: endodeoxyribonuclease activity, producing 5' phosphomonoesters; endodeoxyribonuclease activity, producing 5'-phosphomonoesters
Parent terms: is a DNA endonuclease activity; is a hydrolase activity, acting on ester bonds
Child terms with annotated genes: deoxyribonuclease I activity (5); type II site-specific deoxyribonuclease activity (1); 5'-flap endonuclease activity (7); class II DNA-(apurinic or apyrimidinic site) endonuclease activity (1)
